Organism: Mus musculus (genes given as human orthologs)
Source: Harmonizome dataset MPO Gene-Phenotype Associations
Set type: phenotype
Association: gene-phenotype associations from phenotyping studies of knockout mice
Measurement: association by various assays depending on phenotype

Genes (40):
- ARX (aristaless related homeobox)
- CCDC88A (coiled-coil and HOOK domain protein 88A)
- CDK5RAP2 (CDK5 regulatory subunit associated protein 2)
- CHD7 (chromodomain helicase DNA binding protein 7)
- CIT (citron rho-interacting serine/threonine kinase)
- CNGA2 (cyclic nucleotide gated channel subunit alpha 2)
- CTNNB1 (catenin beta 1)
- DLX5 (distal-less homeobox 5)
- DMRTA2 (DMRT like family A2)
- EBF2 (EBF transcription factor 2)
- EBF3 (EBF transcription factor 3)
- EMX2 (empty spiracles homeobox 2)
- FEZF1 (FEZ family zinc finger 1)
- FOXG1 (forkhead box G1)
- FOXJ1 (forkhead box J1)
- HCN4 (hyperpolarization activated cyclic nucleotide gated potassium channel 4)
- HESX1 (HESX homeobox 1)
- HYDIN (HYDIN axonemal central pair apparatus protein)
- ID2 (inhibitor of DNA binding 2)
- KAT6B (lysine acetyltransferase 6B)
- KIF14 (kinesin family member 14)
- KLF7 (KLF transcription factor 7)
- LRP2 (LDL receptor related protein 2)
- NCAM1 (neural cell adhesion molecule 1)
- NEK1 (NIMA related kinase 1)
- NR2E1 (nuclear receptor subfamily 2 group E member 1)
- OMP (olfactory marker protein)
- PROK2 (prokineticin 2)
- PROKR2 (prokineticin receptor 2)
- PTPRS (protein tyrosine phosphatase receptor type S)
- RORA (RAR related orphan receptor A)
- RPGRIP1L (RPGRIP1 like)
- SEMA3A (semaphorin 3A)
- SH2D3C (SH2 domain containing 3C)
- SHH (sonic hedgehog signaling molecule)
- SOX11 (SRY-box transcription factor 11)
- TBR1 (T-box brain transcription factor 1)
- TOP2B (DNA topoisomerase II beta)
- TUBB2B (tubulin beta 2B class IIb)
- ZNF423 (zinc finger protein 423)

Set: small olfactory bulb
reduced size of the forebrain region that coordinates neuronal signaling involved in the perception of smell; it receives input from the sensory neurons and outputs to the olfactory cortex (Mammalian Phenotype Ontology, MP_0002741)
Link: http://www.informatics.jax.org/searches/Phat.cgi?id=MP:0002741
